# GOMF_INTERLEUKIN_1_RECEPTOR_BINDING

Organism: Homo sapiens
Source: MSigDB 2026.2.Hs, GO molecular function

interleukin-1 receptor binding

Members (16):
ERAP1, IL1A, IL1B, IL1RN, IL36A, IL36B, IL36G, IL36RN, IL37, IL38, IRAK4, MYD88, TLR5, TLR9, TOLLIP, TRIP6

Exact source: GO:0005149
